Trifluridine CTD 00006938
Homo sapiens, Enrichr library DSigDB

Set type: genes related to a drug: targets, kinase assay hits, perturbation signatures and literature links
Resource: http://tanlab.ucdenver.edu/DSigDB/DSigDBv1.0/

Genes (16):
CASP3, TDP1, NCOA3, JAK2, RELA, CTSB, APP, NFKB1, MAP1LC3A, PARP1, CASP9, MDM2, DRD3, CASP8, NCOA1, MDM4
